microRNA set: AAGGCAC
Species: Mus musculus
Database: miEAA, miRBase Seed family mature

microRNAs (1):
- mmu-miR-124-3p
